# Octanoyl-CoA

Organism: Homo sapiens
Source: Harmonizome dataset MW Enzyme Metabolite Associations
Set type: metabolite
Association: protein-metabolite associations from low-throughput or high-throughput metabolomics studies
Measurement: association by data aggregation

A medium-chain fatty acyl-CoA that results from the formal condensation of the thiol group of coenzyme A with the carboxy group of octanoic acid. (Chemical Entities of Biological Interest Ontology, CHEBI_15533)

Genes (7):
ACAA2, ACAA1, ACOX3, ACADL, MECR, HADHB, ACADM

Link: https://www.kegg.jp/entry/C01944
